TG(20:0/14:0/18:2(9Z,12Z))
Homo sapiens, Harmonizome dataset HMDB Metabolites of Enzymes

Link: http://www.hmdb.ca/metabolites/HMDB45488
Set type: metabolite
Association: protein-metabolite associations by manual literature curation
Measurement: association by literature curation

Genes (34):
- P4HB (prolyl 4-hydroxylase subunit beta)
- LIPA (lipase A, lysosomal acid type)
- MOGAT1 (monoacylglycerol O-acyltransferase 1)
- LIPE (lipase E, hormone sensitive type)
- PNLIPRP1 (pancreatic lipase related protein 1)
- PNLIP (pancreatic lipase)
- LIPF (lipase F, gastric type)
- MOGAT2 (monoacylglycerol O-acyltransferase 2)
- DGAT1 (diacylglycerol O-acyltransferase 1)
- CES1 (carboxylesterase 1)
- DGAT2 (diacylglycerol O-acyltransferase 2)
- CEL (carboxyl ester lipase)
- PNPLA4 (patatin like domain 4, phospholipase and triacylglycerol lipase)
- APOA1 (apolipoprotein A1)
- APOA4 (apolipoprotein A4)
- APOC3 (apolipoprotein C3)
- PNPLA3 (patatin like domain 3, 1-acylglycerol-3-phosphate O-acyltransferase)
- PNLIPRP2 (pancreatic lipase related protein 2 (gene/pseudogene))
- CPT1A (carnitine palmitoyltransferase 1A)
- APOA5 (apolipoprotein A5)
- CD36 (CD36 molecule (CD36 blood group))
- LIPC (lipase C, hepatic type)
- LPL (lipoprotein lipase)
- APOE (apolipoprotein E)
- MTTP (microsomal triglyceride transfer protein)
- LIPG (lipase G, endothelial type)
- CPT1B (carnitine palmitoyltransferase 1B)
- APOB (apolipoprotein B)
- SLC27A1 (solute carrier family 27 member 1)
- CPT2 (carnitine palmitoyltransferase 2)
- MGLL (monoglyceride lipase)
- CETP (cholesteryl ester transfer protein)
- PLB1 (phospholipase B1)
- MOGAT3 (monoacylglycerol O-acyltransferase 3)
